Gene set: Bile Duct Proliferation
Species: Homo sapiens
Database: Harmonizome dataset DisGeNET Gene-Disease Associations
Description: Proliferative changes of the bile ducts. (Human Phenotype Ontology, HP_0001408)
Link: https://www.disgenet.org/browser/0/1/0/C0267818
Set type: disease
Association: gene-disease associations curated from genetic association studies
Measurement: genetic association by data aggregation from genome-wide association and other genetic association studies

Genes (30):
- ABCB4 (ATP binding cassette subfamily B member 4)
- ASPH (aspartate beta-hydroxylase)
- CC2D2A (coiled-coil and C2 domain containing 2A)
- CCN1 (cellular communication network factor 1)
- CD209 (CD209 molecule)
- CEP290 (centrosomal protein 290)
- CFTR (CF transmembrane conductance regulator)
- DCDC2 (doublecortin domain containing 2)
- FARSB (phenylalanyl-tRNA synthetase subunit beta)
- GDF15 (growth differentiation factor 15)
- GPBAR1 (G protein-coupled bile acid receptor 1)
- GPC1 (glypican 1)
- GPT (glutamic--pyruvic transaminase)
- HSD17B4 (hydroxysteroid 17-beta dehydrogenase 4)
- IL6 (interleukin 6)
- LDLR (low density lipoprotein receptor)
- MKS1 (MKS transition zone complex subunit 1)
- NPHP3 (nephrocystin 3)
- PHKG2 (phosphorylase kinase catalytic subunit gamma 2)
- PKHD1 (PKHD1 ciliary IPT domain containing fibrocystin/polyductin)
- POLG (DNA polymerase gamma, catalytic subunit)
- RMC1 (regulator of MON1-CCZ1)
- RPGRIP1L (RPGRIP1 like)
- SPP1 (secreted phosphoprotein 1)
- TGFB1 (transforming growth factor beta 1)
- TGFB2 (transforming growth factor beta 2)
- TMEM216 (transmembrane protein 216)
- TMEM67 (transmembrane protein 67)
- TNF (tumor necrosis factor)
- WDR35 (WD repeat domain 35)
